Disease: nose disease
Species: Xenopus tropicalis
Database: Alliance of Genome Resources disease annotations
Description: Disorders of the nose, general or unspecified.
Identifier: DOID:2825
Synonyms: disorder of the nose; nasal disease; Nasal Diseases; Nasal Disorder; nasal disorders; nose diseases
Parent terms: is a Otorhinolaryngologic Diseases; is a upper respiratory tract disease
Child terms with annotated genes: rhinoscleroma (2); paranasal sinus disease (43); nasal cavity disease (166); Nasal Polyps (3); Nose Neoplasms (14)
Evidence codes: IEA electronic annotation

Associated genes (73):
- adrb2 (adrenoceptor beta 2): implicated via orthology, IEA based on ADRB2 (Hsa)
- LOC100494903 (intercellular adhesion molecule 5): marker via orthology, IEA based on ICAM1 (Hsa)
- egr1 (early growth response 1): marker via orthology, IEA based on EGR1 (Hsa)
- mhc1-uaa (major histocompatibility complex, class I, UA alpha chain): implicated via orthology, IEA based on HLA-B (Hsa)
- jun (jun proto-oncogene): marker via orthology, IEA based on JUN (Hsa)
- nos3 (nitric oxide synthase 3): marker via orthology, IEA based on NOS3 (Hsa)
- LOC100485927 (toll-like receptor 2 type-2): marker via orthology, IEA based on TLR2 (Hsa)
- tgfb1 (transforming growth factor beta 1): marker via orthology, IEA based on TGFB1 (Hsa)
- cat (catalase, gene 1): marker via orthology, IEA based on CAT (Hsa)
- fas (Fas cell surface death receptor): marker via orthology, IEA based on FAS (Hsa)
- cat.3 (catalase, gene 3): marker via orthology, IEA based on CAT (Hsa)
- fgf1 (fibroblast growth factor 1): marker via orthology, IEA based on FGF1 (Hsa)
- ccl20.2 (C-C motif chemokine 20 gene 2): marker via orthology, IEA based on CCL20 (Hsa)
- il9 (interleukin 9): marker via orthology, IEA based on IL9 (Hsa)
- tlr7 (toll like receptor 7): marker via orthology, IEA based on TLR7 (Hsa)
- stat3.2 (signal transducer and activator of transcription 3, gene 2): implicated via orthology, IEA based on STAT3 (Hsa)
- ppp1r9b (protein phosphatase 1 regulatory subunit 9B): marker via orthology, IEA based on PPP1R9B (Hsa)
- gstt1 (glutathione S-transferase theta 1): implicated via orthology, IEA based on GSTT1 (Hsa)
- anxa1.3 (annexin A1 gene 3): marker via orthology, IEA based on ANXA1 (Hsa)
- met (MET proto-oncogene, receptor tyrosine kinase): marker via orthology, IEA based on MET (Hsa)
- bdnf (brain-derived neurotrophic factor): marker via orthology, IEA based on BDNF (Hsa)
- LOC100494743 (intercellular adhesion molecule 5): marker via orthology, IEA based on ICAM1 (Hsa)
- LOC108647333 (mucin-2-like): marker via orthology, IEA based on MUC5AC (Hsa)
- ccr2 (chemokine (C-C motif) receptor 2): marker via orthology, IEA based on CCR2 (Hsa)
- tnf (tumor necrosis factor): implicated via orthology, IEA based on TNF (Hsa)
- fgf2 (fibroblast growth factor 2): marker via orthology, IEA based on FGF2 (Hsa)
- ccl20a (C-C motif chemokine 20): marker via orthology, IEA based on CCL20 (Hsa)
- LOC116412419 (uncharacterized transmembrane protein DDB_G0289901-like): marker via orthology, IEA based on PLAUR (Hsa)
- pde4d (phosphodiesterase 4D): implicated via orthology, IEA based on PDE4D (Hsa)
- mhc2-daa (major histocompatibility complex, class II, DA alpha): implicated via orthology, IEA based on HLA-DQA1 (Hsa)
- ptgs2 (prostaglandin-endoperoxide synthase 2): marker via orthology, IEA based on PTGS2 (Hsa)
- il5ra (interleukin 5 receptor subunit alpha): marker via orthology, IEA based on IL5RA (Hsa)
- crlf2 (cytokine receptor like factor 2): marker via orthology, IEA based on CRLF2 (Hsa)
- XB5802829 (amphinase-4-like): marker via orthology, IEA based on ANG (Hsa)
- pon2 (paraoxonase 2): marker via orthology, IEA based on PON1 (Hsa)
- vegfb (vascular endothelial growth factor B): marker via orthology, IEA based on VEGFA (Hsa)
- vegfa (vascular endothelial growth factor A): marker via orthology, IEA based on VEGFA (Hsa)
- lepr (leptin receptor): marker via orthology, IEA based on LEPR (Hsa)
- itgal (integrin subunit alpha L): marker via orthology, IEA based on ITGAL (Hsa)
- XB5763442 (provisional ortholog of chitinase acidic): marker via orthology, IEA based on CHIA (Hsa)
- sod3 (superoxide dismutase 3): marker via orthology, IEA based on SOD3 (Hsa)
- il16 (interleukin 16): marker via orthology, IEA based on IL16 (Hsa)
- mmp9.2 (matrix metallopeptidase 9 gene 2): marker via orthology, IEA based on MMP9 (Hsa) | implicated via orthology, IEA based on MMP9 (Hsa)
- sod1 (superoxide dismutase 1): marker via orthology, IEA based on SOD1 (Hsa)
- ptgs1 (prostaglandin-endoperoxide synthase 1): marker via orthology, IEA based on PTGS1 (Hsa)
- ccl20 (C-C motif chemokine ligand 20): marker via orthology, IEA based on CCL20 (Hsa)
- hgf (hepatocyte growth factor): marker via orthology, IEA based on HGF (Hsa)
- gstm1 (glutathione S-transferase mu 1): implicated via orthology, IEA based on GSTM1 (Hsa)
- LOC101731336 (urokinase plasminogen activator surface receptor-like): marker via orthology, IEA based on PLAUR (Hsa)
- LOC101731406 (urokinase plasminogen activator surface receptor-like): marker via orthology, IEA based on PLAUR (Hsa)
- dmbt1 (deleted in malignant brain tumors 1): marker via orthology, IEA based on Dmbt1 (Rno)
- muc5ac (mucin 5AC, oligomeric mucus/gel-forming): marker via orthology, IEA based on MUC5AC (Hsa)
- mhc2-dab (major histocompatibility complex, class II, DA beta): implicated via orthology, IEA based on HLA-DQB1 (Hsa); IEA based on HLA-DQB1 (Hsa), HLA-DRB1 (Hsa)
- igf1 (insulin like growth factor 1): marker via orthology, IEA based on IGF1 (Hsa)
- mmp2 (matrix metallopeptidase 2): marker via orthology, IEA based on MMP2 (Hsa)
- tnc (tenascin C): marker via orthology, IEA based on TNC (Hsa)
- ccr6 (chemokine (C-C motif) receptor 6): marker via orthology, IEA based on CCR6 (Hsa)
- alox5 (arachidonate 5-lipoxygenase): marker via orthology, IEA based on ALOX5 (Hsa)
- sod2 (superoxide dismutase 2): marker via orthology, IEA based on SOD2 (Hsa)
- cysltr1 (cysteinyl leukotriene receptor 1): implicated via orthology, IEA based on CYSLTR1 (Hsa)
- tlr2 (toll like receptor 2): marker via orthology, IEA based on TLR2 (Hsa)
- nos2 (nitric oxide synthase 2): marker via orthology, IEA based on NOS2 (Hsa)
- anxa1 (annexin A1 gene 1): marker via orthology, IEA based on ANXA1 (Hsa)
- mmp1 (matrix metallopeptidase 1): marker via orthology, IEA based on MMP1 (Hsa)
- mhc1-uca (major histocompatibility complex, class 1, UC alpha chain): implicated via orthology, IEA based on HLA-B (Hsa)
- il10 (interleukin 10): marker via orthology, IEA based on IL10 (Hsa)
- cat.2 (catalase, gene 2): marker via orthology, IEA based on CAT (Hsa)
- mbl2 (mannose binding lectin 2): marker via orthology, IEA based on MBL2 (Hsa)
- LOC100496615 (sialic acid-binding lectin): marker via orthology, IEA based on ANG (Hsa)
- kdr (kinase insert domain receptor): marker via orthology, IEA based on KDR (Hsa)
- stat3 (signal transducer and activator of transcription 3 gene 1): implicated via orthology, IEA based on STAT3 (Hsa)
- ifng (interferon gamma): marker via orthology, IEA based on IFNG (Hsa)
- tnfrsf1a (TNF receptor superfamily member 1A): marker via orthology, IEA based on TNFRSF1A (Hsa)

Further genes annotated to more specific terms (132):
ace adam13 adipoq alox5ap anxa2 apoa4 bcl2 bdkrb2 c3 c3ar1 c4a c5ar1 casp1 ccl4 ccl5 cd14 cd274 cd40 cd40lg cd86 cdc42 cdhr3 cdkn1a cfb cftr
clec16a clu crhr1.2 ctla4 ctsg cxcr2 cyp27b1 dnah5 edn1 emsy ercc1 f2 f2rl1 fga fis1 glcci1 gpx3 gsto2 hbe1 hbe1.2 hbg2 hdc hmox1 hnmt il12rb1
il13ra2 il18 il1b il1r1 il22ra1 il4r il6 irak4 itgb2 lep LOC100490385 LOC100491968 LOC100492134 LOC100492966 LOC100494106 LOC100494132 LOC100495359 LOC100495470 LOC100495518 LOC100495962 LOC100496055 LOC100496716 LOC100497762 LOC100497914 LOC101730710
LOC101731511 LOC101734099 LOC101735171 LOC105946710 LOC105946938 LOC105948365 LOC108646250 LOC116406858 LOC116406860 LOC116410450 lpp lta ltc4s ltc4s.2 mfn1 mif ms4a1 muc1 ngf ngfr nod1 npsr1 nr3c1 ntrk1 opa1
pcdh1 pdgfb pparg prdm1 prkg1 prkra ptger2 rnase4 rora serpine1 sftpa smarcb1 smchd1 sox2 tacr1 tap1 tbx21 tbxa2r tlr1 tlr3 tlr6 tlr8 tlr9 tns1 tp53
txnl4a wdr36 XB5745823 XB5769266 XB5889249 XB5952892 xpc
